Pathway: Thiazinamium H1-Antihistamine Action
Species: Mus musculus
Database: PathWhiz, Enrichment Map gene sets
Identifier: PW061692
Note: members projected from human orthologs

Genes (8):
Prkcb, Gnb1, Gng2, Gnaq, Hrh1, Nfkb1, Plcb1, Itpr1
